Organism: Homo sapiens
Source: miEAA, miRTarBase mature

microRNAs (106):
- hsa-let-7a-5p
- hsa-let-7b-5p
- hsa-let-7c-5p
- hsa-let-7d-5p
- hsa-let-7e-5p
- hsa-let-7f-5p
- hsa-let-7g-5p
- hsa-let-7i-5p
- hsa-miR-103b
- hsa-miR-1200
- hsa-miR-1247-3p
- hsa-miR-1271-3p
- hsa-miR-1277-5p
- hsa-miR-1281
- hsa-miR-1303
- hsa-miR-1304-3p
- hsa-miR-181a-5p
- hsa-miR-181b-5p
- hsa-miR-181c-5p
- hsa-miR-181d-5p
- hsa-miR-1908-5p
- hsa-miR-190a-3p
- hsa-miR-193b-5p
- hsa-miR-196a-3p
- hsa-miR-1976
- hsa-miR-202-3p
- hsa-miR-205-3p
- hsa-miR-214-5p
- hsa-miR-221-5p
- hsa-miR-2276-3p
- hsa-miR-2392
- hsa-miR-24-3p
- hsa-miR-26b-5p
- hsa-miR-3128
- hsa-miR-3163
- hsa-miR-3194-3p
- hsa-miR-3662
- hsa-miR-377-3p
- hsa-miR-3929
- hsa-miR-410-3p
- hsa-miR-411-5p
- hsa-miR-4262
- hsa-miR-4267
- hsa-miR-4279
- hsa-miR-4284
- hsa-miR-4324
- hsa-miR-4325
- hsa-miR-4433a-3p
- hsa-miR-4455
- hsa-miR-4458
- hsa-miR-4466
- hsa-miR-4478
- hsa-miR-4485-5p
- hsa-miR-4500
- hsa-miR-4537
- hsa-miR-455-3p
- hsa-miR-4676-5p
- hsa-miR-4695-5p
- hsa-miR-4722-3p
- hsa-miR-4734
- hsa-miR-4746-3p
- hsa-miR-4768-3p
- hsa-miR-4793-3p
- hsa-miR-483-5p
- hsa-miR-485-5p
- hsa-miR-495-5p
- hsa-miR-5011-5p
- hsa-miR-508-5p
- hsa-miR-544b
- hsa-miR-548q
- hsa-miR-550a-3-5p
- hsa-miR-550a-5p
- hsa-miR-575
- hsa-miR-603
- hsa-miR-6499-3p
- hsa-miR-6512-3p
- hsa-miR-6514-3p
- hsa-miR-6515-3p
- hsa-miR-6516-5p
- hsa-miR-660-3p
- hsa-miR-663a
- hsa-miR-665
- hsa-miR-6720-5p
- hsa-miR-6727-3p
- hsa-miR-6741-3p
- hsa-miR-6747-3p
- hsa-miR-675-5p
- hsa-miR-6778-3p
- hsa-miR-6787-5p
- hsa-miR-6791-3p
- hsa-miR-6811-3p
- hsa-miR-6829-3p
- hsa-miR-6832-5p
- hsa-miR-6849-3p
- hsa-miR-6858-3p
- hsa-miR-6884-5p
- hsa-miR-6890-3p
- hsa-miR-7112-5p
- hsa-miR-7160-5p
- hsa-miR-7162-3p
- hsa-miR-766-3p
- hsa-miR-7703
- hsa-miR-7977
- hsa-miR-8073
- hsa-miR-8485
- hsa-miR-98-5p

microRNA set: ZNF556
